# ZBTB46 (zinc finger and BTB domain containing 46)

Organism: Homo sapiens
Source: ChEA3 tissue library, ovary
Content: genes co-expressed with the factor in samples of this tissue

Co-expressed genes (300):
VWA1 EFEMP2 CELSR1 CICP14 RBM38 DNAJC5 CSKMT MEGF6 AHDC1 SH3TC1 PLXNA1 LRPAP1 UNC5B SLC12A7 PTPRU ANO9 SLC45A4 SPTBN2 PHYKPL MGAT3 TNFRSF25 SEMA4C CLDN3 NOTCH1 ULK1
RBBP8NL SOX18 ZSWIM4 PLXNB1 PFKL DTX2P1 LAMA5 JAG2 NPEPL1 DGKQ PKD1P1 ISLR FGFRL1 RPTOR MIB2 ARVCF ADAM8 RFX1 PLCH2 ZSCAN25 GAS6 GAK FOXK1 TCEA2 BRD4
ADRA2C ATN1 ASPNAT EMC10 IRF2BPL TNFRSF1A PARP10 NCOR2 ZBED1 LFNG RAB43 ADGRL1 TMEM39B RHBDF1 OBSCN PCNX3 ZNF513 PHKA2 SACK1F MN1 FBLN2 LRP3 AVPR2 ESPN LLGL1
IGF2 MROH6 RBM14-RBM4 COL6A2 DOK7 TSC2 INF2 ANAPC5 COL6A1 SETD1B EPPK1 EPS8L1 TRIM46 COMP VPS51 GAS1 NOXA1 SNED1 MGRN1 H6PD KCNT1 ANKRD20A11P SPOPL WDR24 IL4I1
WFS1 CNKSR1 RIPOR3 TSPAN15 TNK2 ZNF517 ATP13A1 ADAMTSL2 HCFC1 ARFRP1 PKD1P6 NOTUM CTC1 CDC5L ZBTB45P1 ITGB4 MAU2 SLC27A1 PIGQ ZNF512B MXRA8 MATCAP1 TIMM29 WNK2 TNFRSF14
ABCA2 ARHGEF17 PASK CHFR PLXND1 SNX21 PIGL LRP5 TMEM129 PPP1R16A LRP1 ABTB1 ZFTRAF1 PACS2 FCGBP STAB1 INTS1 TP73 NFIX NOD2 TMC5 RUNX1 AC127070.1 TTYH3 PML
MYO9B IFT140 CTDSP1 IDUA DAB2IP FAM20C CASZ1 DIP2C-AS1 VWF LRRC24 D2HGDH HACL2 CTD-2192J16.24 VEGFB ABHD16B TBCD TRRAP KLHL26 SLC1A5 GLIS2 PPP1R13B TSPEAR LIMS2 FURIN SCRIB
PLEKHG5 PRKD2 ZNF71 MAPK15 GLI4 NOTCH3 CC2D1A ZNF75A ZNF618 CEP170B FGD5 ABCD1 PLXNB2 NACC2 CACNA2D2 ZNF316 UCK1 MRNIP MC1R ERF NPBWR2 MOB2 H2AC18 LCN12 PKN1
PPP5D1P LTBP3 TYMP PRDM15 AKT1 BRF1 GSN LETM1 SLC26A1 FZD10 IGSF8 TEKTL1 DIP2A GRIK5 GATD3 NCDN TMEM175 ATP9A RP11-1212A22.1 CRB2 FOXO3B RAI1 CTBP1 ARHGEF16 TRIM17
CLDN20 MXD4 ZNRF3 GPR153 TESK1 MICALL2 SDK2 RTEL1-TNFRSF6B KIAA2013 KDM4B LMTK1 FAM170B LCNL1 WDR13 CACNA1B HELZ2 NEURL4 AMDHD2 ALG12 PCGF3 TMEM201 PEX10 ELOA3P RP11-293D9.2 EHMT1
RARRES2P7 KMT2D CLIP3 ZMIZ1 PGAP3 DGCR2 TBC1D10C SBNO2 AC016739.2 FAM43A WDR6 MED16 RP5-1120P11.4 CXXC5 ACACB ESCO1 RASSF10 SPATA12 VASN L3MBTL1 PRICKLE3 METTL13 FBXL14 TMEM130 NLGN3
LDB1 KLHL25 TIGD5 ADGRA2 RXRA CACFD1 LMX1B SIX5 TMEM8B UVSSA FAM86MP SAMD10 FSCN2 ARRDC1 RAD9A ARHGAP39 LLGL2 OSBPL7 FCGR2A HID1 H4C16 CYBC1 ZNF710 CST3 SKI
